Organism: Homo sapiens
Source: miEAA, miRTarBase mature

microRNAs (1):
hsa-miR-26b-5p

microRNA set: PIDD1
